# neurofibroma

Organism: Drosophila melanogaster
Source: Alliance of Genome Resources disease annotations
Evidence codes: IEA electronic annotation

A moderately firm, benign, encapsulated tumor resulting from proliferation of SCHWANN CELLS and FIBROBLASTS that includes portions of nerve fibers. The tumors usually develop along peripheral or cranial nerves and are a central feature of NEUROFIBROMATOSIS 1, where they may occur intracranially or involve spinal roots. Pathologic features include fusiform enlargement of the involved nerve. Microscopic examination reveals a disorganized and loose cellular pattern with elongated nuclei intermixed with fibrous strands. (From Adams et al., Principles of Neurology, 6th ed, p1016)

Associated genes (1):
- Pvr (PDGF- and VEGF-receptor related): marker via orthology, IEA based on KIT (Hsa)

Further genes annotated to more specific terms (7):
awd, Coq6, Lztr1, Mer, Nf1, pn, Snr1

Identifier: DOID:962
Synonyms: neurofibromas
Parent terms: is a peripheral nerve sheath neoplasm
Child terms with annotated genes: plexiform neurofibroma (1); neurofibromatosis (7)
